GO term: double-stranded DNA 5'-3' DNA exonuclease activity
Species: Drosophila melanogaster
Database: Gene Ontology annotations
Description: Catalysis of the sequential cleavage of mononucleotides from a free 5' terminus of a double-stranded DNA molecule.
Identifier: GO:0051908
Synonyms: double-stranded DNA 5'-3' exodeoxyribonuclease activity
Parent terms: is a double-stranded DNA exodeoxyribonuclease activity; is a 5'-3' DNA exonuclease activity
Aspect: molecular function
Evidence codes: ISS sequence or structural similarity

Genes annotated directly (1):
- tos (tosca): enables, ISS
